microRNA set: cell migration involved in sprouting angiogenesis (GO:0002042)
Species: Mus musculus
Database: miEAA, GO Annotations indirect mature

microRNAs (53):
mmu-miR-301b-3p, mmu-miR-16-5p, mmu-miR-125b-1-3p, mmu-miR-152-3p, mmu-miR-541-5p, mmu-miR-148a-3p, mmu-miR-362-3p, mmu-miR-149-5p, mmu-miR-344f-3p, mmu-miR-669b-5p, mmu-miR-200a-3p, mmu-miR-5098, mmu-miR-17-5p, mmu-miR-150-5p, mmu-miR-499-5p, mmu-miR-15a-5p, mmu-miR-20b-5p, mmu-miR-331-5p, mmu-miR-709, mmu-miR-214-3p, mmu-miR-9-5p, mmu-miR-155-5p, mmu-miR-106a-5p, mmu-miR-1a-3p, mmu-miR-17-3p,
mmu-miR-29b-1-5p, mmu-miR-93-5p, mmu-miR-329-3p, mmu-miR-126a-3p, mmu-miR-5101, mmu-miR-148b-3p, mmu-miR-101a-3p, mmu-miR-362-5p, mmu-miR-297a-5p, mmu-miR-466i-3p, mmu-miR-26a-5p, mmu-miR-124-3p, mmu-miR-340-5p, mmu-miR-20a-5p, mmu-miR-29b-3p, mmu-miR-19b-3p, mmu-miR-3065-5p, mmu-miR-878-5p, mmu-miR-199a-3p, mmu-miR-466f-3p, mmu-miR-146a-5p, mmu-miR-223-3p, mmu-let-7b-5p, mmu-miR-342-5p, mmu-miR-133a-3p,
mmu-miR-182-5p, mmu-miR-539-3p, mmu-miR-381-3p
